Disease: congenital disorder of glycosylation Iw
Species: Xenopus laevis
Database: Alliance of Genome Resources disease annotations
Description: A congenital disorder of glycosylation I that is characterized by developmental delay, intellectual disability, failure to thrive, hypotonia and seizures and has material basis in homozygous mutation in the STT3A gene on chromosome 11q24.
Identifier: DOID:0080572
Synonyms: CDG1W; CDG Iw; CDGIw; CDG syndrome type Iw; congenital disorder of glycosylation 1w; congenital disorder of glycosylation type 1W
Parent terms: is a congenital disorder of glycosylation type I; is a autosomal recessive disease
Evidence codes: IEA electronic annotation

Associated genes (2):
- stt3a.L (STT3A, subunit of the oligosaccharyltransferase complex (catalytic) L homeolog): implicated via orthology, IEA based on STT3A (Hsa)
- stt3a.S (STT3A, subunit of the oligosaccharyltransferase complex (catalytic) S homeolog): implicated via orthology, IEA based on STT3A (Hsa)
